Set: RS411
Species: Homo sapiens
Database: Harmonizome dataset CCLE Cell Line Gene Expression Profiles
Description: Human B cell precursor leukemia cell line; established from the bone marrow of a 32-year-old woman with acute lymphoblastic leukemia (ALL L2) in first relapse. (BRENDA Tissue and Enzyme Source Ontology, BTO_0004505)
Set type: cell line
Association: gene-cell line associations by differential expression of gene across cell lines
Measurement: gene expression by microarray

High expression (403):
DIPK1C, TPH2, CLEC14A, ITPKA, TMEM221, MYH13, FAIM, DAD1, TTPA, PPP2R5C, ZFAND2B, WNT8A, HMHB1, SRPK3, SLC6A13, HRH4, LINC02909, LINC00226, ARPP21, SERPINB12, AFF1, BTBD6, NRM, CMTM2, LINC00163,
LPAR5, APBA1, HTRA3, PHYHD1, PRDX1, BRF1, NEURL1B, PRL, TUBA8, CCDC12, RANGRF, CD96, CD72, CAPSL, XPNPEP2, TRAC, PAN3, OR1F2P, LOC728175, ABHD4, TRAJ41, ZNF771, LOC100130458, SMAD9, ZNF107,
MICAL1, VPS13B, LCN8, ARMC2, CCDC81, VPREB1, LRRFIP2, MIGA2, LCN10, CPXM1, DAZL, LOC100506606, SPATA9, GP9, DNAJC4, ATRNL1, LILRB2, PTPRR, CAMK2D, TSGA10IP, IL22, SLC22A16, HIVEP2, PYDC1, ZNF70,
KCNA5, IGLL1, CCL1, ANXA2R, EVA1B, DPT, NRL, H4C3, MZT2A, HTR1F, MAD2L2, NOX3, R3HCC1L, TRAF3IP2, SESN1, KRTAP19-3, ZNF804B, ROCK1, ADCK5, COX8C, TBC1D14, CDK6, UBN2, SCML4, HELQ,
PIK3AP1, NSUN5, BRPF1, RUNX1-IT1, TAPT1, PRKCE, ICAM2, RFC2, TELO2, RNASEH2B, CNPY3, KCNA6, STIM2, SPN, TNFSF4, KCNMB1, LRP2BP, ZCCHC7, MMAB, GALK1, DCST1, F13A1, HGC6.3, STKLD1, LINC00330,
ZC3H10, SH2D2A, LOC100507054, LOC286367, ANKLE1, LILRA2, FLJ45513, LOC146513, MUTYH, GBGT1, TMIE, CLEC11A, KRTAP9-3, GNA15, TBC1D31, NUDT7, CETP, SIRT7, IL7R, LOC100128751, LOC100271832, H1-3, LTK, PTGER4, TMEM196,
HOXA7, RUNDC3B, ZNF398, FRMPD1, UBASH3B, H4C6, MND1, RAG2, HIRIP3, RBL1, NRGN, ELF1, TRAIP, SH3GL1P2, LAT2, HMX2, NR3C1, SSR4P1, MRGPRX2, TTF1, PROM1, LGR6, KIF25-AS1, DIPK1B, PKDREJ,
RAD51, INKA1, ABHD17B, LOC284632, BCL11A, NEK8, ADGRG4, ADARB1, SLFNL1, ATXN7L1, POLR2A, SLC17A2, IFITM2, PIDD1, FBXL4, NLRX1, NSMCE1, TARS3, TAF3, GRAMD4, LOC100506124, PRSS12, KMT2E, FLT3, EIPR1,
LPAR4, MEF2C, MGMT, GAMT, MAGEB3, CLVS1, PTPN6, XRCC2, AKR1A1, ABRAXAS1, ZSWIM7, PRG3, PROCA1, ZNF93, TTC16, BPIFB2, CHCHD7, ADGRG7, P2RX1, TMC2, DUSP19, DNMT3A, MZT2B, RBM23, SNUPN,
DEFB127, GSDMD, ZNF22, PIK3C3, ING5, DEAF1, BID, HLX, LOC100505555, FAM47A, NLRP3, MYO18B, DOK3, RGS19, OR8D1, IDH2, JMJD1C, RMND5A, ZFHX3, CTNNBL1, FLJ32790, UXT, PIRT, AQP8, CA5BP1,
MCOLN2, NKG7, C2orf42, LAMP5, PPM1F, MEIS1, SRSF7, ADM5, RRP8, TEDC2, UNC45B, PCDH12, LRRCC1, ZNF576, DENND6B, AGTR2, H4C7, GZMA, ERG, FBXW4P1, PLVAP, U2AF1, PTPRCAP, GHRLOS, SLC22A24,
PBX3, IGLV4-3, ADRA2B, MEF2A, SLC7A13, ABHD15, BARD1, PDYN, EBF1, SNAPC5, MCM7, TASL, LRRC34, IGHV3-23, GALR1, DCLRE1C, LILRA1, SIPA1, RBP3, CARHSP1, MROH8, CD101, MACROH2A1, RAMP3, PAOX,
ARGLU1-DT, GMFG, RTN4R, CSF1R, TMEM71, RUNX1, BCAS4, PP12613, AGRP, CDCA7, DMRTC2, C4orf54, CSRP2, CHRAC1, RETN, GPR63, THNSL1, PLK4, GRK6, STAC3, NEGR1, SUSD3, NUDT22, LEF1, AHSA1,
LOC253573, CCL28, NARS2, RERGL, EVI2B, C9orf40, HENMT1, PLCB1, SGO1, TRABD, CST7, SLC7A3, HIGD1B, ADA, C1orf162, HNRNPUL2, LOC100506374, SCARNA17, ZNF800, TCF12, CARINH, USP4, IRAG2, DNTT, RASGRP2,
DGKD, KAT8, KAZALD1, SUV39H1, PLD1, LILRB4, LDHC, GTSF1L, GUCY2F, TMCO6, ZNF184, GDF11, CACNA2D4, LOC441025, ZFP2, FGF9, CASP2, FAS-AS1, UCN, MAPKBP1, PAN3-AS1, LRCH4, GP5, CSKMT, PSME1,
UGT3A1, SPAG7, MT1G, KRTAP2-4, PARP15, LINC00523, KPTN, BCL2, CEACAM21, BDH1, IDI1, PARP16, TMEM220, SYNE3, FMO4, LIMS2, FBXL19, NADK2, CDK14, CCND3, HOXA6, LY86, AUTS2, GAB1, ZNF202,
LBH, ZNF696, SNX22

Low expression (148):
SEC11C, ENTPD7, AGK, AP1S1, TVP23A, XPO7, TAX1BP1, PURB, ERCC6L, LACTB2, AGAP3, LINC00687, KIF3B, LINC00467, RP9P, HIBADH, KIF6, ADAM9, UGGT2, P2RY12, BMPR1A, VPS41, PEX11A, PLEKHA8, PYROXD2,
RIPPLY2, NDFIP1, SKI, PTMS, DHX57, RYK, TOM1L1, GK5, OAT, BICC1, DEF8, PDCD1LG2, TMED4, WNK2, APP, NDFIP2, PALS2, MTX3, NAXD, PDXK, COLEC12, FKBP14, SNX13, UQCC2, AGPAT3,
ID1, SLC35E1, SEC61G, JMY, YKT6, GLCE, SLC19A2, ASNS, COPG1, SHISA4, ARRDC3, HNRNPA2B1, RPS6KC1, TEAD1, PIP4K2C, TMEM231, PRXL2B, ZNF112, BAG3, CEACAM19, CHLSN, CNOT12, LANCL2, LOC647323, KLHL7,
C1orf56, PREPL, EXT1, RALA, SAMD15, EPN2, RTL8A, DPY19L1, AIFM2, BLVRA, GARS1, MAP4K5, RAB30, SERTAD3, SUMF2, TSPAN6, C5AR1, LOC401463, AMZ2P1, YES1, EHHADH, NBR1, BDKRB2, ACVR2A, SSH1,
PGAP1, RNF217, C7orf25, HERPUD2, ATF6, URGCP, KIFAP3, MRPL32, RHPN2, PON2, IL27, YAE1, B9D1, JAM3, VEGFA, ALG2, MALSU1, PPP1R26, KIAA1191, MAST1, SMAD7, KDELR2, NDRG3, SLC2A1, COA1,
AHNAK, GSK3B, AGAP1, MORN2, SCRN1, PLXNB3, PLS1, PEX13, PSMD5, DSTN, LRFN3, PNPLA4, PSMG3, ZBTB38, KBTBD2, GIPC1, TMED7, MAGEB6, CELSR1, TP53I3, LMNA, NHSL3, SPX
